# NFKB1 (nuclear factor kappa B subunit 1)

Organism: Homo sapiens
Source: ChIP-Atlas target genes
Method: ChIP-seq peaks within 1 kb of the transcription start site, averaged over public experiments; at most 1,000 genes are listed

Genes ranked by mean peak score (1000):
NFKB2, B2M, GPBP1, PARP8, MAML2, VRK1, SIRT2, NFKBIB, AIM2, WRAP53, TP53, BNIP1, PEX7, SMPD1, METTL21A, CCDC107, REL, MAK, IKZF3, TNIP1, THOC1, CD48, CD83, RASSF2, YME1L1,
GPR68, MEGF8, MCFD2, CYREN, LAMTOR4, HILPDA, FAM234A, CD70, PIBF1, DIS3, FOXP4, RELB, ITPKC, COQ8B, TRPV3, RFFL, CBX5, GSTP1, LRCH3, BBC3, HNRNPA1, ZNF3, RRP8, ILK, ATG16L2,
RPS6KA1, ZBTB25, ZBTB1, CACHD1, TTC7A, TICAM1, C20orf144, MAP2K3, DUSP2, PDZD2, NFKBIA, WDR11, CDCA4, STXBP3, FAM110A, OPTN, CCDC3, BCL3, IMMP2L, IL2RA, PAK4, IL32, SH3PXD2A, GTF3C4, DDX31,
CA11, EDAR, ARSG, MCCC2, NDE1, NUP153, CTSC, CAMK2G, TAF6L, NDUFB7, MARF1, IL4I1, COMMD3-BMI1, COMMD3, NDUFAF4, KLHL32, NAP1L1, MAN2C1, ING5, DEDD, WBP4, ELF1, CXXC5, VPS28, FAM167A,
STAT6, EIF4H, BRAF, SENP1, PFKM, MTX1, C6orf62, ZBTB5, NR1D2, NKIRAS1, PTPN2, FBXO48, APLF, DDX39A, SENP3, TESK2, HMGB2, TNFAIP3, ACSS1, ZC3H12C, RBM17, HPS3, RPL39L, LIMD2, GORAB,
ICA1L, RABL3, GTF2E1, TM9SF1, PMS2, AIMP2, RWDD2B, MAP3K11, PAK1, TNFRSF9, RCOR3, MTRNR2L2, EMC8, COX4I1, SLC16A6, BIRC3, MIOS, MTMR14, TRAF1, MLKL, ZFP36L2, BPHL, NFKB1, EFEMP2, CUEDC1,
BMF, TAPBP, MRPL34, NAA80, HYAL3, NEK8, MAP4K2, PMAIP1, CXCR5, ZNF668, ZNF646, POU2F2, MRPS7, GSK3B, GGA3, CAMK1D, FURIN, SIMC1, ADD2, TRNAU1AP, RMDN1, FBXO9, PFN1, ENO3, ROM1,
EML3, FAM111A, PRRT2, CFAP20, CS, UNKL, NPAT, ATM, BAZ1B, UBXN1, ILKAP, HACD2, DOCK10, ZBTB11, CHD8, NCOA7, PTBP1, PDE8A, CFAP298-TCP10L, CFAP298, ALAS1, SMG9, ABCA5, RBL1, SUCLG1,
H3-3B, CCSER2, BCL6B, MCL1, DYNLT4, BTBD19, SMS, CEBPG, KCTD11, PACSIN2, ZNF670, ICAM2, ZFHX3, OAS3, UQCRC2, TSC22D2, AZIN1, SETD5, MTRNR2L8, KSR1, DENND4A, PDE4A, ZNRF1, KREMEN2, GEM,
USP2, C16orf46, NINJ1, SNX14, STRADA, PHF1, HSPA4L, LRG1, PGD, SLC39A6, GPCPD1, IFIH1, GCA, KANSL1L, KLHL5, VHL, NSUN6, ARL5B, PRDM8, PRKCD, QTRT2, CCDC191, FDPS, PTGER4, VPS72,
SEPSECS, CCDC61, CYB561, ANKRD33B, HLA-A, CYLD, PTK6, NCF2, DPP3, DARS1, CDCA7L, TSLIG1, RBBP4, TTC17, ARF3, CCDC102A, NIBAN1, FOXJ2, ZNF687, CCL5, THBS3, FCF1, AREL1, HIP1, MEPCE,
MCIDAS, ANP32E, NOCT, DCAF8, FAM117A, DENND2C, IKBKE, PBX2, WNT10A, ARHGAP24, JAM2, CSF1, CYTH1, RABGAP1L, GATAD2A, TOPBP1, TF, NAMPT, STAG1, MKNK2, ZNF491, C3orf18, SH2D3C, PHYH, KMT2E,
NBPF1, PRR12, RAD51B, SLK, COQ8A, HSP90AB1, NOTCH2NLC, BCL2L1, ZBTB10, POLR1F, TECPR2, CINP, MTR, NOTCH2NLA, BICRA, TET3, POLR2E, ABAT, KLHL23, UTP6, RAP2C, P4HA1, LRRCC1, ZNF417, PKP4,
CCDC148, CRYM, TTC27, B4GALT5, SLC20A1, EIF2S3, NCOA2, PIK3R1, FUT8, CD2AP, RPS2, CARD8, RRAS, FBXO46, PABPC1, FCHSD2, NHLRC2, DCLRE1A, SLC25A51, MEAF6, IRF5, RFX5, STX11, VAMP4, PIGV,
NQO2, NMNAT1, LZIC, ZBTB4, POLR2A, WNT1, MYADM, CYB5A, ZFTA, NHERF4, NEK6, LGALS1, SKIDA1, IFNGR2, UHRF1, NOTCH2, RGPD2, RGPD1, AKIRIN1, CAT, RC3H2, GCFC2, NOTCH2NLB, EPB41, MMP9,
IL7, INO80D, SLC52A2, FBXL6, LPXN, TSR3, GNPTG, TMEM63B, MRPL14, DCUN1D1, JSRP1, KRABD3, CRADD, EXTL2, PPP1R3B, PRKAB2, CHD1L, AMER1, BATF, FANCI, RAB27A, MGRN1, VPS39, SRSF2, MFSD11,
ZNRD2, DYNLT3, TICAM2, GTF2A1, SPDYE14, SPDYE10, SCRT1, LOC101927572, ALKBH6, C16orf86, SCML4, MOB3C, GGA1, NFIX, CPEB4, LACTB, DMWD, SCO2, HYLS1, PRKD3, FADS3, WDTC1, SNUPN, ETV6, GINS1,
ERAP1, UVRAG, CFAP92, WDR74, SLC9A8, STAP2, ATP23, C3, GZMH, ZNF587, NEIL2, C15orf61, ZFP3, WDR26, RPRD2, NFATC2, PSMA4, TFE3, HROB, IFNLR1, TLNRD1, SLC31A2, SREBF2, BCAT1, SGPP2,
FXN, HERC4, CREM, PRICKLE3, RBMXL1, KYAT3, ICAM1, AKAP11, APMAP, SCNN1G, BLOC1S1, CAV1, PPP1CB, PDCD2L, NOLC1, GALNT7, SEC24A, HHLA2, LGALSL, ARHGAP21, AP4E1, CYC1, PHF21A, LOC114841035, FKBP2,
IRF1, AP1AR, CCDC57, ARHGAP32, TNFSF14, FLOT2, SCAMP3, PPP1R15B, GATAD2B, TMPPE, KMO, GLB1, RHOG, LRRC73, KLK8, GK, ISOC1, SFR1, CHST14, NR4A1, ZNF765-ZNF761, ZNF765, PRMT1, EIF5A, UBE2D3,
LMBR1, ATOH7, TAF4B, TMEM69, HLA-B, PDE7A, CATSPERE, BNIP5, CD8A, ADA, MED18, NTN1, RLIG1, KCNB2, FGF11, SNX16, IGF1R, HSPB1, PRR14, PLEKHG6, SMTN, ZNF664-RFLNA, ZNF664, UBQLN4, LAMTOR2,
CCDC92, SH2B3, NFKBIZ, HIVEP1, RMP64, VEZF1, DAPP1, TRIP4, NPEPPS, ZNF286A, GPAT3, CDK17, TMBIM1, ATP9B, PAXBP1, CDC20B, AP1S2, RAB29, GGH, TSEN34, MBOAT7, CERS4, VDAC3, SMIM1, DUSP15,
GYPC, FOXD2, CHD1, SPPL2A, EBI3, MITD1, TMEM229B, CXCL10, SORL1, GPT2, RBMS3, METTL2B, CYFIP1, TNFAIP8, WDR73, FGR, SMG7, DLG4, GMEB2, PRRT3, CCDC13, DHODH, R3HDM2, NBPF3, RALGDS,
RP9, NUCKS1, SCAF8, MAGOHB, UBR4, MIB1, YAF2, TPT1, PIEZO2, RAD23B, CHD3, ADA2, L3MBTL4, ITGB3BP, EFCAB7, SERINC3, BSPRY, LRRC8B, KDM1B, HMSD, CMTR1, AMACR, RB1CC1, SIRT4, SLC4A8,
GALNT6, POLRMT, SHC1, CKS1B, NFE2L2, DR1, NEUROG2, DDX21, ACHE, ZNF493, NRXN2, CASTOR2, KBTBD2, TJAP1, SYNGR2, TAP1, PSMB9, SGO1, DDX47, NAPA, LACC1, CCDC122, CLIC4, STK39, RHOH,
CLOCK, NEDD4L, TSG101, ZEB1, TRMT61B, SRFBP1, SLC30A7, KCNMB4, TMEM120B, PI4KB, IFNAR1, ZCCHC18, GPHN, ST20-MTHFS, BATF3, EHBP1, FIBP, TPMT, DSCAML1, RRAGC, H2AB3, H2AB2, H2AB1, F8A3, F8A2,
F8A1, F8, KCTD3, PBRM1, GNL3, MYL5, ATP5ME, NBPF11, PPP1R18, PSIP1, CNPY3, PEA15, NDUFAF8, CCDC28B, GLRX3, DAD1, ZNF821, SH2D1A, DZIP3, CIP2A, KCNN3, MKI67, DNAJB2, GH1, CD82,
PLCG2, CYRIA, NBN, RSAD1, STXBP6, PLEKHG2, SPATA2, SLC25A4, EIF2AK1, SLC16A1, PGPEP1, YBEY, MCM3AP, ZNF592, BSCL2, RIPOR2, SYTL3, MFSD2A, HDAC9, ABHD8, B3GNT7, MSRB1, TEPSIN, SPIRE2, NT5C,
NBPF12, DMXL2, HMGB3, TMSB15B, TRIM31, ITGB8, MRPL54, APBA3, DYNC2LI1, BAIAP2L1, H3C15, H3C14, RNF31, PSME2, CYBA, TJP2, FOXP1, ARRDC2, ITSN2, DUT, PMS1, ORMDL1, GINM1, PAN2, MARVELD1,
BCL2L11, YIPF3, POLR1C, RARG, PTRHD1, CENPO, ZFP91, RAMP2, ADPRH, HNRNPU, MAP3K5, HTRA2, DDIT3, TYW3, PIK3C2B, CRYZ, SAMD4A, PHAX, IRF2, CCNL1, MTA3, EPRS1, NSMCE1, PATL1, MAP3K2,
LAGE3, ATXN1, EPC1, NFKBIE, ATAD1, ESPL1, SLC50A1, TRIM69, CFLAR, C19orf38, NFIB, SF3B1, CAST, ACBD6, EEF2K, MAP3K8, ABCF1, CLK3, TOGARAM1, KLHL28, CXCL8, CELF1, CTBP1, RAB21, C17orf58,
DHRS12, KIAA0319, ALG9, AKT3, RPS29, RPL23, DIPK1A, RCC2, PLLP, MED13, HMBS, STX8, SNAP25, PTEN, KLLN, DNAJC16, YIF1B, TNFRSF13B, SS18, LYST, BTG2, RNF207, TLK2, CASP10, WDR20,
HSP90AA1, EPB41L2, OSBPL9, TRIM2, RRM2B, MYO1C, HIF1AN, TLCD1, JARID2, TMEM50A, RND1, TRMT1L, SWT1, PPP2R2A, VCAM1, GGNBP2, MXI1, NR6A1, RPS27A, CLHC1, DRAP1, C11orf68, ADCK1, TLR7, GPATCH2L,
TLL2, SYNPO, CHD4, IL6ST, TLN1, EPCAM, CREB3, LONRF1, SBNO2, YTHDF3, METRNL, ATOSB, ASXL1, ZC3H12D, EMILIN2, TERF1, RAB5IF, CHKA, COX20, STK10, GADD45B, CDK13, SEC23B, RBX1, PCNA,
CDS2, STRIP1, SLC25A37, RNF4, NFKBID, SOCS5, TNF, ARL6IP1, WDR75, RABL2A, ZMYND12, SCAF11, PPCS, CCDC30, CDKN1B, NOD2, CIMIP6, CD86, IL12A, SLC3A2, OXCT2, ADAR, ASTL, PSMA1, AP1B1,
RAB20, SAAL1, ATAD2B, GABPB1, POLM, UBXN7, PHLDA1, YY1AP1, FJX1, LEO1, BRD2, TMEM101, NME2, PNRC1, DNAAF2, CDC14B, SHMT2, H4C12, SMG1, CSNK1G2, SEC24C, MANSC4, KLHL42, DST, BEND6,
PHLDA2, TRAF3IP3, CD55, ZNF318, SERF1B, SERF1A, H4C9, GPR55, ITPR2, APOLD1, NUP107, FAM241A, SARM1, TIMM21, FBXO15, EDNRA, STAT1, TGFB1, POLB, ADI1, TMEM205, CCDC159, H4C8, MLLT10, CCL1,
RDH16, MVK, ATRNL1, ARAP3, MPHOSPH6, SLC25A32, DCAF13, ECH1, TMEM14C, ELL2, ANK2, PSMG3, ZNF221, LARP1, SNX10, TNFSF13, SHF, KCTD2, ATP5PD, SLAIN2, RPL35, LTA, ARPC5L, RUNDC1, PTGES3L-AARSD1,
PTGES3L, TRAF3, TSACC, SYNE3, CCT3, TMEM38A, SMIM7, RELA, PM20D2, SPRY1, RCL1, HDGFL3, PEX11B, CES3, RNF32, RHOBTB2, NAA38, DCPS, PDE6D, NUFIP2, INAFM2, COPS7B, MAST4, ASH1L, FER,
CILK1, YJU2, MVB12A, BST2, MAP1LC3B2, ALG6, RCC1, CCDC174, FASN, ODAD1, GRIPAP1, RASA4B, LCN2, MAD2L1BP, GTPBP2, SUSD6, CYP4F11, IL27, CDH22, SIGLEC10, KLHL36, ELMO2, SLC2A1, ZDHHC23, INPPL1
